MPT_DECREASED_RESPIRATORY_SYSTEM_TUMOR_INCIDENCE
Mus musculus, MSigDB 2026.2.Mm, tumour phenotype ontology

less than the expected number of tumors originating in the respiratory system in a given population in a given time period

Exact source: MP:0012425

Members (6):
- Cimap2 (ciliary microtubule associated protein 2)
- Ggta1 (glycoprotein galactosyltransferase alpha 1, 3)
- Kras (Kras proto-oncogene, GTPase)
- Met (met proto-oncogene, receptor tyrosine kinase)
- Mtdh (metadherin)
- Tlr2 (toll-like receptor 2)
